T-helper 2 cell differentiation
Xenopus tropicalis, Gene Ontology annotations

The process in which a relatively unspecialized T cell acquires specialized features of a T-helper 2 (Th2) cell. A Th2 cell is a CD4-positive, alpha-beta T cell that has the phenotype GATA-3-positive and produces interleukin-4.

Identifier: GO:0045064
Parent terms: is a alpha-beta T cell activation involved in immune response; is a T cell differentiation involved in immune response; is a T-helper cell differentiation; part of type 2 immune response
Aspect: biological process
Evidence codes: ISS sequence or structural similarity

Genes annotated directly (1):
- batf (basic leucine zipper transcription factor, ATF-like): acts upstream of or within, ISS
